# seborrheic dermatitis

Organism: Homo sapiens
Source: Alliance of Genome Resources disease annotations
Evidence codes: IDA direct assay; IEP expression pattern

A dermatitis that is an inflammatory skin condition resulting in flaky, white to yellowish scales on oily areas such as the scalp or inside the ear, which is caused due to a combination of an over production of skin oil and irritation from a yeast Malassezia furfur. The symptoms include itching, skin lesions and scales, redness, plaques and hair loss.

Associated genes (2):
- CAT (catalase): marker, IEP PMID:24001414
- TLR2 (toll like receptor 2): implicated, IDA PMID:21566548

Identifier: DOID:8741
Synonyms: Dermatitis Seborrheica; Seborrhea; Seborrheic Dermatitides; Seborrhoeic dermatitis; Seborrhoeic eczema; skin seborrheic
Parent terms: is a dermatitis; is a Eczematous Skin Diseases; is a Papulosquamous Skin Diseases; is a sebaceous gland disease
